Lavandula stoechas: curated Gene Ontology annotations
Source: UniProt-GOA
Evidence codes: IDA direct assay

alpha-pinene biosynthetic process (biological process, GO:0046248)
- PINS (Alpha pinene synthase, chloroplastic): involved in, IDA PMID:24943828
- FENS ((-)-endo-fenchol synthase, chloroplastic): involved in, IDA PMID:24943828

green leaf volatile biosynthetic process (biological process, GO:0010597)
- GEAS (Germacrene A synthase): involved in, IDA PMID:24943828
- PINS: involved in, IDA PMID:24943828
- FENS: involved in, IDA PMID:24943828

limonene biosynthetic process (biological process, GO:0046250)
- FENS: involved in, IDA PMID:24943828

monoterpenoid biosynthetic process (biological process, GO:0016099)
- PINS: involved in, IDA PMID:24943828
- FENS: involved in, IDA PMID:24943828

sesquiterpene biosynthetic process (biological process, GO:0051762)
- GEAS: involved in, IDA PMID:24943828

(-)-endo-fenchol synthase activity (molecular function, GO:0050437)
- FENS: enables, IDA PMID:24943828

beta-elemene synthase activity (molecular function, GO:0102889)
- GEAS: enables, IDA PMID:24943828

germacrene-A synthase activity (molecular function, GO:0034005)
- GEAS: enables, IDA PMID:24943828

lyase activity (molecular function, GO:0016829)
- GEAS: enables, IDA PMID:24943828
- PINS: enables, IDA PMID:24943828
- FENS: enables, IDA PMID:24943828

pinene synthase activity (molecular function, GO:0050550)
- PINS: enables, IDA PMID:24943828
- FENS: enables, IDA PMID:24943828

terpene synthase activity (molecular function, GO:0010333)
- GEAS: enables, IDA PMID:24943828
- PINS: enables, IDA PMID:24943828
- FENS: enables, IDA PMID:24943828
